Organism: Sus scrofa
Source: Gene Ontology annotations
Aspect: biological process
Evidence codes: IEA electronic annotation

Genes annotated directly (2):
- PTPRO (protein tyrosine phosphatase receptor type O): involved in, IEA
- NPHS1 (NPHS1 adhesion molecule, nephrin): involved in, IEA

GO term: slit diaphragm assembly
The aggregation, arrangement and bonding together of a set of components to form a slit diaphragm, specialized cell-cell junction found between the interdigitating foot processes of the glomerular epithelium (the podocytes) in the vertebrate kidney, which is adapted for facilitating glomerular filtration.
Identifier: GO:0036060
Parent terms: is a filtration diaphragm assembly
